PMC8881251-18 2022 4183 MOESM2 ESM.xlsx-ERM Vs P1-DEGs ERM Versus P1 Organoids ETV5
Homo sapiens, Enrichr library Rummagene transcription factors

Study: PMC8881251
Set type: gene sets mined from supplementary tables of open-access papers
Resource: https://rummagene.com/

Genes (1790):
TPM1, ADM, RAB3B, ITGAX, TTK, IGFL2, ERRFI1, KRT19, HSD11B1, RAET1E, VSIG10L, SCEL, CTSS, TNXB, CNN1, HLA-DRB1, SLC6A14, GRHL1, TNFRSF9, ACVR1C, ECEL1, HCAR3, JCAD, CCND2, CLDN11,
ALDH1A1, SLC2A14, ITGB4, SOX11, SDR9C7, FCER1G, KRT4, PCSK2, SIX1, NIBAN2, HHEX, IFI27L2, SLC14A1, VAMP5, PRSS23, FETUB, GJA4, GPM6B, PBK, DEFB1, RMND5A, CALCRL, FCN1, GJC3, SSTR2,
CEMIP, IFI27L1, CNIH3, PRSS3, GREM1, MAGEA2, CLTB, SDCBP2, CDKN2A, RRAD, AVPI1, FMO2, CYBB, DNASE1L2, CPXM1, H1-5, IL1B, KIF18A, RAB31, MSH6, DLC1, IL36RN, TMEM154, MX2, MAFF,
SGCD, ABCA1, SELENOP, GMNN, LCE1E, FXYD1, DEPP1, MDK, NEK2, ANKRD35, EGR4, FLT1, DMKN, STX11, CD24, CENPK, LIFR, PLAC8, FMO3, ZNF732, NUSAP1, MMP3, FGD2, CDSN, VGF,
CHAF1A, CTSB, NRP1, SNCA, ACP5, SULT1B1, IL3RA, TSLP, CD7, COMP, TAGAP, KLK4, MMP13, CITED2, VTCN1, MYLK, TMEM176B, GADD45B, CEP55, BIRC3, SPRR2A, SPC25, TIPE1, CHRDL1, SLC5A3,
PDLIM3, GDF15, ERMN, SLC2A3, CSTB, FABP7, VSIG8, FLRT2, NUPR1, FGF2, MEDAG, LGR6, GPRC5A, FYB1, AKR1B15, KRTDAP, SPON2, STMN2, CREB3L1, HMMR, ELF5, ICAM2, FMOD, SAMSN1, LRRN3,
MYADM, GPR35, HAPLN1, GPX2, MAL, KRT16, ADRA2A, DNAJB1, MUC16, ANGPTL7, CDCA7, ALOX15B, SLC39A14, H1-2, NOSTRIN, CR2, CLEC5A, NRP2, OLFML3, CDH3, CSGALNACT1, LDB2, EREG, RBP7, KRTAP1-5,
PLEK, CDC6, ADGRF4, ACAN, CCNE2, PSG3, CCL20, KRT10, HPCAL4, ANXA1, SBSN, KRTAP1-3, PSG7, MCM7, ENPP1, KIF14, COL5A3, SAA4, GLIS3, SLC20A1, SPRR2G, GADD45A, VIM, SFTA2, ALKAL2,
ATP1B1, PSG8, SPINK8, DHRS9, TACR1, DUOX2, RNF222, CCL3L3, THY1, SLC39A8, PCDH1, SOX18, FCGR2B, RASGRP3, IL13RA2, NEFM, CKS2, CDCA8, ATP13A4, CRYGS, COL11A1, GATA2, TSPAN1, SELE, FOXF2,
SERPINB2, MCM3, PMP2, SLC13A4, PLIN2, CD40LG, SEMA3C, ZNF117, ITGA1, COL4A2, HLA-DMB, TNFRSF10C, KLF9, GPR17, IFI27, KRT75, MAGEA12, FAM3D, TBX3, CA2, PDGFRA, CDCA3, TNFSF10, IL23A, KNSTRN,
COL28A1, CRTAM, OVOL1, KRT78, CFAP251, ATG9B, ANKRD37, HMOX1, CLDN10, MRGPRX3, PLK2, LPL, CDK1, PNMA5, CADPS, ZNF728, GLRX, LGALS2, BPGM, MYO16, DACT2, SERPINB13, PKMYT1, CKB, RARRES1,
LIF, S100A7P3, CTHRC1, NNMT, HKDC1, PAPSS2, COLEC10, ADAMTS6, KCNE3, FAM167B, CDC20, ANGPTL1, SACK1D, ZNF718, ZEB2, H1-4, CRABP1, ADRA1D, COL3A1, TMPRSS11E, NRXN1, IGFBP3, DKK1, HBEGF, IFIT1,
EMP3, IRF4, AIF1, MRC1, ABL2, PLCG2, NGB, MND1, AEBP1, CYYR1, SLC16A3, CALML3, PLXND1, OIT3, GLUL, PRSS2, ATP6V1C2, NCF2, S100A9, AQP1, TRPV3, PRC1, CTSK, TEK, ANXA3,
ADAM12, SMPD3, EMP1, ETNPPL, WFDC12, NCMAP, ACTA2, PMP22, HMCN1, CAVIN2, SPRR5, LUM, CYP1A2, XYLT1, CLEC3B, ASPRV1, MAP2, AREG, RNF39, KIF2C, MSX1, LMOD1, DUOXA2, IGFBP7, AURKA,
ITGA8, GALNT9, HMGB2, MROH8, HBD, ALDH1A2, CXCL6, PRSS35, DCSTAMP, PTPRC, AKR1C1, TMEM204, C2CD4B, C1QL1, TIMP3, PSRC1, IGFN1, ZNF595, EGR3, FAM43A, MEF2C, CCL4, DIPK2B, H4C11, VMO1,
TNNT2, CDH6, PCDH8, SPTSSB, IL1RN, LGALSL, DLX5, MAGEA6, LPXN, S100A1, MACC1, HSPB6, SMC2, SCARF1, SERPINB3, PRRX1, S100A8, CHST1, MMP12, PRR11, TFPI, C3, ODAM, SCUBE3, BUB1,
JAM2, IGFBP5, CYSRT1, SLC16A6, ODC1, TNFSF14, TMEM86A, NPR3, POLR2J, FBLN2, TACSTD2, CD37, CD83, P2RY14, ATP12A, ATP6V0A4, MZB1, NRARP, KLK11, SPARCL1, CYP24A1, SLC27A6, IVNS1ABP, VCAM1, COL14A1,
BMP2, LCE1C, LCE6A, MGAT4C, TAGLN3, ANPEP, CD3G, CPA4, H4C13, COL22A1, STC2, EMILIN1, CAST, CORIN, IL7R, PMCHL1, CLSPN, NKAIN3, NLRP10, IGSF6, PRRX2, FGL2, DBF4, FCGR2A, PENK,
GZMH, MX1, NLRP3, GIMAP8, PECAM1, CCR7, SIGLEC11, MLLT11, LCMT1, THBD, GLDN, SERPINB1, GMFG, H4C3, KIF20A, CEACAM5, H4C6, OLAH, AGTR1, HSPG2, TGFB3, TGM3, LCP1, CKS1B, RGCC,
SH2D1A, ACP4, TGM1, CDH5, PREX2, HS3ST6, SLC5A1, ITGB8, TAMALIN, CCDC80, CRNN, LOX, MYH14, CTSW, FAM25G, HLA-DRB4, THBS2, TMEM213, SPDL1, SDC2, FABP4, SULF1, SLC7A2, BST2, NKAIN4,
TMC1, CXCL2, SLC26A2, COL10A1, ETS1, CD74, DSG1, NUAK1, FILIP1, CXCL3, SPRR2D, HSPA1B, ADAP2, ID4, HAS1, RBP4, TGFBR3, EMCN, SLPI, PLN, KRT7, DCT, CRYBA2, KCNH1, CD200,
UBE2S, PRSS3P2, INPP4B, FANCI, SOD2, CYP4F22, PLK1, ID2, LAPTM5, H2AC4, TMEM176A, DCLK1, CYP7B1, CCL18, PRND, CCN1, IGFBP4, RCAN1, EPHX3, CTH, GUCY1A2, MCM5, SCARA5, NR4A3, CCNA2,
KDR, CAMP, CH25H, DKK4, MALL, ASPN, TROAP, HLA-DQB1, KCNJ15, RNASE1, EFNB2, TNFRSF10A, SLC26A9, IFITM3, CLDN19, PAMR1, SEC14L2, C5AR1, TUBB2B, FBN1, SPRR2E, ANO1, HBB, HLA-DQA1, GPR84,
PSG9, ALPK2, EDNRA, GNG11, GRPEL2, CDKN1C, APLN, CLDN14, KRTAP3-1, TMPRSS11D, TNFAIP2, CXCL14, ADGRL4, MAGEA9, CPXM2, CLDN7, MFAP4, SPRR1A, CCL4L2, FOXS1, SPINK1, KPRP, CD300E, FCN2, TMEM255B,
BCAT1, ERG, LYZ, NKX6-2, EFHD1, PADI1, FSTL1, DUSP10, LYNX1-SLURP2, OMD, TAC1, ICAM1, SIGLEC10, TNN, KLK6, PRSS27, B3GNT3, IFNG, EGFL6, KHDRBS3, TMEM119, SERPINB9, FABP5, KCNK7, JAG1,
POU2F2, LRP1, FUT7, DHRS2, SERPINF1, IFI30, AMTN, IGFBP6, B4GALNT2, TNXA, PTPRK, FABP5P3, RGS2, HLA-DQB2, GSTA5, RFC3, CMKLR1, H2AC12, DNASE1L3, SLC38A5, LGALS3, TIMP1, CXCR4, SCG5, NHERF2,
DENND11, AXL, HJURP, RERGL, CCNF, AP1S2, AKR1C3, MYCN, CENPE, RPTN, CRISP3, CXCR3, SPARC, ECT2, PDZRN4, SLCO2B1, CALB1, HELLS, KRT15, CPVL, MMP10, ARHGAP29, MAGEA3, CCL21, PDGFA,
CYP1A1, TSPAN8, MICOS10-NBL1, CCNB1, PNOC, COL6A1, CREM, LRFN5, GPIHBP1, TSPAN2, HLA-DQA2, HIGD1B, PLOD2, CITED4, ITGBL1, TNFAIP6, CCNB2, SACK1A, CCRL2, IL20, STC1, CENPA, SCN7A, RCN3, IL10,
SFRP1, CDH19, ARHGEF39, DHRS3, CDKN3, ARC, LST1, CCR1, KLF2, ZEB1, MYBL2, SPRR2F, RDH12, TUBA1A, STAP1, H4C8, ALDH3B2, DCN, TGFBR2, MAGEA4, MAP1B, LMNB1, BBOX1, GDA, CCL4L1,
SPI1, NMB, LGALS7B, CD70, SH3KBP1, SGCA, CHL1, LTBP2, ACKR3, CSRP2, TCHH, CXCL12, EEF1A2, ITIH5, COL6A3, ADGRG1, DDIT4L, KIF11, KCNMA1, PTGER3, NOTCH4, ZNF750, FGFR1, PCNA, ADAMTS4,
PTGFR, ELOVL7, EDIL3, S1PR1, CCL26, EBF1, SULT2B1, TACC3, TWIST1, LAMP5, PRR9, ALOX12, BPIFC, NTRK2, CP, CNTNAP2, CTSV, CCL19, LCE3D, CLDN17, RAET1L, TNC, TAGLN, TNFRSF10B, WDR76,
PPBP, NPR1, CCK, TGFBI, SYNPO2, RORB, MXD1, MIA, CFAP97D1, NOVA2, PKIB, CSF1R, EDN1, LURAP1L, CLIC3, NEURL1B, MT-ND6, MCM10, PTPRM, ZNF521, HRNR, BIRC5, ALPL, BEX1, APOLD1,
LMO4, ZNF365, GSTA3, CEACAM6, PCOLCE, IFITM2, MS4A7, H4C16, SMOC2, ODAPH, SMIM22, ENPP2, FOXQ1, ADAM28, PGLYRP4, KYNU, PIF1, FGF5, DSEL, ACTG2, RAI14, C1S, CFH, EDNRB, ELOVL4,
OCA2, GCLM, BICC1, VWF, PTTG3P, WIF1, FST, CLEC14A, SSPN, BMP7, MYH11, PLAUR, KCNK5, PSCA, MYRIP, TNFRSF11B, POF1B, RDH10, PRDM1, CYGB, COL5A2, RNF19B, OLFML2B, CYP4F3, KLRC1,
SOCS3, HSPA2, ABI3BP, CLNK, YOD1, TPSAB1, IL6, INCENP, PCLAF, HAS2, LAMA3, ECM1, ANGPTL2, CDCA2, COL17A1, TOP2A, CD177, FAP, SERPING1, LYPD3, GYPC, SYT1, CD34, IL33R, CXCL5,
HTRA3, GAD2, SERPINE2, JCHAIN, TNFRSF10D, NECTIN4, GPAT3, H4C4, ALDH3A1, MUC15, DHFR, FOXM1, PDE2A, IGF1, RAB11FIP1, NCAPD2, GPR65, PCDH11Y, AKR1C2, TM4SF1, SLC40A1, APOD, RFX8, LRRC10B, ESAM,
FHL1, SOX9, CXCR6, GREM2, AURKB, MAGEA8, PDGFRB, MYOC, WFDC1, NFKBIA, HEG1, H4C15, RASGEF1B, FNDC3B, KRT13, TMPRSS2, TIE1, DKK2, VRK1, HOXB2, LCN2, ALKAL1, KCNN3, STAB1, S100A4,
IRF8, RHCG, KRT6A, HEY1, BRCA2, COL15A1, SMIM5, NPPC, PTX3, SLN, CLDN1, KLRB1, GIMAP7, EVA1A, RGS3, MS4A6E, MGLL, TFRC, SH3BGRL2, CA9, MCF2, VEPH1, MMP2, LIPH, LCE1B,
RAMP2, TYMP, IFIT3, SFRP4, LMTK3, ABRA, LYPD5, FOXD3, AGT, C7, UBE2T, ASPM, RAET1G, ABCA12, FAM25A, ANKRD22, DGKI, KLK8, SPP1, SLURP2, RGS5, PDE10A, GZMA, ARL6IP1, LY6H,
IL36G, IRX1, AVPR1A, H4C2, AADACL2, LCE3E, PPP1R1C, KLK7, LAMB3, KPNA2, PTK2, SGK1, XCL1, KIFC1, NRG1, MME, ITGB2, PTGDS, AKR1C4, ARHGAP6, PDE4B, CPE, CLU, GEM, ATAD5,
SH3GL3, CD48, TTC9, CALML5, TSPYL2, HOXD8, CRABP2, MXRA8, NID1, KRT6B, HECW2, MMP14, H1-3, HBA2, INSIG1, PLAT, ANKRD28, FAT3, ASS1, DPT, FEN1, NDRG1, NOS2, MCTP1, PEG10,
PDGFB, CYP2C18, POLR2J2, GLTP, FBXO32, HMGA2, TREM1, H4C5, CYP4B1, LAMA4, CXCL10, FCGR2C, PLVAP, KIF4B, PIM1, CD69, DAPK1, SRGN, MPZ, ADGRF1, RSPO3, CAV1, OGN, COX7A1, HGF,
TRAF1, TGFA, H4C9, PDZK1IP1, CYP26B1, EGR2, GADD45G, PRKG1, CYTL1, GCNT3, SVEP1, DNAJB4, CTNNAL1, WFDC5, NR4A2, PLPP4, CXCL13, H2AC20, ALOX5AP, DST, CAMK2N1, KRTAP1-1, KCNE4, F13A1, SLCO2A1,
AOC3, SERPINE1, KIF4A, COL6A2, MKI67, FRZB, PRELP, FGF1, ARHGAP11A, PLCXD3, TMEM40, IFIT2, CEACAM1, KCTD11, SUGCT, NT5E, DAPP1, KRT23, MT2A, ZNF490, MELK, PDGFRL, RGS1, ITPKA, LTB,
DGAT2, LBH, SFRP5, AQP3, BRCA1, PDGFD, IL18, PIMREG, MYCT1, CDH13, CLMP, CDC25B, COL7A1, SOD3, VCAN, KLK12, SPRR1B, GALNT6, PDK4, COX4I2, RAMP3, NBL1, TXNRD1, ANGPTL4, NTRK1,
CCL17, SMC4, FOXC1, KLRC4, EPHB1, VEGFC, SAA2, COL4A1, CD86, MAB21L4, CCL27, BCL2A1, MMP7, SLURP1, LGALS7, FTH1, KLHL24, CTXN3, AQP5, MMRN2, KRT2, ITGB6, CXCL17, B3GALT5, FAM20A,
CD55, IL10RA, SNAI1, ECSCR, TCF4, CSTA, BGN, IL38, CRCT1, IL24, SEMA3D, PTTG2, APLNR, DSC2, FAH, H4C12, PLPP2, SEMA5A, COL5A1, PROM1, PCDH9, CCDC18, LMO2, PTGS2, AKAP12,
MAGEA9B, TPSB2, ATF3, PEG3, MECOM, ZNF708, RSAD2, TINAGL1, MAMDC2, FAM3B, TCIM, TNFAIP3, PRSS1, BUB1B, MAF, ADAMTS20, KCNJ6, BCAS1, LEMD1, TYMS, TPX2, CXCL9, ARHGDIB, STMN4, RASD1,
STEAP4, TNFSF9, CCL2, NCAPH, PDPN, KIF15, KIF23, SULT1E1, F2RL3, RAB27B, MCF2L, MMP28, CTSC, CCN5, GZMB, LSP1, ISG15, GSTA2, PID1, CFAP58, H1-1, HPGD, RHOH, SLC13A5, CD36,
KNL1, RGS18, ATAD2, GIMAP4, POLR2J3, CCL3, INSR, PLA2G4E, PSORS1C2, PRSS22, GPC3, MAGEA1, DEGS2, PLPPR4, COL8A1, KRTAP1-4, SKIL, ELF3, HLA-DRA, SNCG, WFDC2, PIGR, CDC45, MAGEA11, ADAMTS9,
RELN, S100A7, XCL2, AMIGO2, GUCY1B1, CD274, SPRY1, SLC4A4, MMP8, FBLN1, PTPRN, HSD17B2, UHRF1, FERMT1, NR1D1, GGT5, KLRC2, LMCD1, CTSL, INHBA, GMPR, PTP4A3, TMEM45A, HLA-DRB5, CNMD,
LCE3C, MAP3K7CL, HCAR2, HCST, ANXA9, APOC1, PTHLH, DRD5, OCLN, SDS, ACE, TBX2, MAGEA10, THEM5, DUSP1, RNF223, MT1X, DDIT4, IGFL3, MAD2L1, FAM25C, LCE3A, ANGPT2, NUF2, IL1R2,
FAM107A, ESM1, THSD7A, CLDN5, ZNF90, DES, GUCY1A1, CSF2, FGF7, CD3E, GPRIN3, SPRR2B, ARHGAP22, ASF1B, ESCO2, METRNL, LRRC15, BTG2, IL11, MUC1, PSG4, KREMEN2, RCAN2, SOSTDC1, FCER1A,
SHCBP1, SPON1, SERPINI1, GSDMA, CLEC11A, CCL8, KCNG1, SAA1, SLA, SAMD9L, NR2F1, MFAP5, NEXN, UPP1, CREG2, RTTN, ABCC9, G0S2, PIK3R3, CENPM, XKR4, ALCAM, MARCO, CD52, AGR2,
RTKN2, RHOJ, MMRN1, COL1A2, CALCA, DAB2, KRT79, BTNL9, CENPW, SGO1, SAT1, CD2, MMP11, CCNA1, IGFL4, COL12A1, EPPK1, NALF1, CCDC91, ORC6, APOE, CXCL1, FOXB1, SRRD, RND1,
EPSTI1, ERO1A, MAFA, OSM, LRATD1, EXPH5, PLAC9, GCHFR, CLGN, VEGFD, DCBLD1, SPNS2, PPIF, CCND1, RSPO2, HPN, DACH1, KRT80, HAP1, MCM6, SHANK3, CD79A, ST3GAL5, EPS8L1, TPPP3,
HLA-DMA, GFRA3, DEPDC1, PTPRB, OSGIN1, PAPPA2, S100B, TRPA1, NEBL, ID3, PCK1, MYL9, MCM4, GPR15LG, AKR1B10, CEACAM7, MT3, DLK1, GDPD3, THBS1, EVPL, MMP9, HS3ST1, GAL, KLHDC8A,
TNFSF15, PORCN, TMEM158, KLRD1, CST7, RARRES2, FLG2, GRHL3, MMP23B, PITX2, GPR132, LY6G6C, GTSE1, CAPNS2, LRAT, SDR16C5, RAD51AP1, MFAP2, SLC7A11, COL2A1, PASK, H2AC8, COL1A1, SPINK7, LCE1F,
CCR6, DAPL1, NTM, CDT1, ATOSA, FNDC1, ARSI, DDR2, IFI44L, DUSP2, HBA1, CCN2, GSTA1, AKR1B1, PCP4, NMU, ICAM4, ALOX12B, ENC1, LMO7, DEPDC1B, PARD6B, TUBA1B, STMN1, KCTD16,
IRF6, AZGP1, SLITRK4, GASK1B, CRYAB, UCHL1, TIMP2, TNNT1, CDA, SPINK5, DTL, MPZL3, BCL6B, F3, SEMA3G, ADGRF5, KCNC2, MYOT, GAS2L3, NCAPD3, NTNG1, PLAU, ZWINT, GPR183, GJB6,
ANTXR2, GPR34, KRT76, TSC22D3, SLC34A3, XRCC2, INHBB, TMPRSS11A, TENT5B, HEPHL1, KIF20B, CTSH, MGP, CLDN4, SLC2A1, NEDD9, CHN1, PCDH12, SPRR3, TMPO, TNFRSF1B, NETO1, LY6K, GPX3, PSG6,
SLC6A15, NDC80, C5AR2, PLSCR1, SHISA2, KCTD12, TMEM233, ANLN, ITGB7, ROBO4, CIT, BPIFB4, GCLC, EDN2, HLA-DRB3, TMPRSS11F, UGCG, MS4A6A, LYPD2, TP53INP2, NCAPG, FKBP10, DSG3, PCDH11X, CXCL11,
ABCG2, GABRB2, GLS, PAPPA, MAB21L2, TUBB2A, DSC1, ADAM8, ICOS, KRT1, LAMC2, RUNX1, GALNT15, TMEM92, NEFH, TMEM45B, BHLHE22, LSAMP, TWIST2, SNCAIP, KCNJ8, OAS1, THBS4, KLK5, HSPA1A,
ADAM19, PROX1, IRX4, ATP6V0D2, HOPX, SPOCK1, CD8A, SMOC1, CKAP2, PHACTR1, PODXL, GIMAP1, SIGLEC15, HAL, CCL7, HES2, SPRR4, CWH43, LGR5, SPIB, CYTIP, A2M, CHI3L1, TNF, NR2F2,
CD79B, ADAMTS1, RGS16, FLT4, HMGA1, PLA2G4D, NRN1, LRTM3, OLR1, GLIPR1, ITGA6, SPINK6, SLC15A1, PADI2, CD93, ZNF726, MAL2, FBXO5, CST6, OASL, CDKN2B, CRISPLD2, HPGDS, CHRD, CCN4,
MRGPRX2, DLGAP5, ITGA2, RAB32, IVL, CRTAC1, CCL5, NEFL, IRF1, GAST, IFIT1B, FBLN5, S100A7A, C1R, ITM2A, COXFA4L2, IRAG2, ISG20, SOX17, SPESP1, TGM2, SYTL2, BARX1, ACKR4, RRM2,
SIGLEC16, H4C14, CHST2, CDH2, SLC2A12, RACGAP1, C1QTNF3, HES5, ETV1, UBE2C, ADAMTS2, SORBS2, ARRDC4, IL36B, NDRG4, PMEPA1, MAGEA2B, ENG, SERPINB4, FAM110D, CCL22, LHFPL6, SPAG5, PREX1, NID2,
PLP1, KRT6C, MSX2, PPL, PTN, CYP1B1, GPNMB, MMP1, PPP1R14A, GINS2, DIO2, ABCG1, FOXC2, TNFRSF4, IGF2BP3, SERPINB11, CRIP1, ST6GALNAC1, ADAMTS5, PCDH17, CENPF, LY6D, MOB3B, ADH7, FILIP1L,
LYNX1, CALB2, SLIT3, ELN, UPK2, CNFN, LCE3B, EHF, SPHK1, CPEB4, H4C1, COLEC12, CD14, SLC16A9, SERPINB7, KRT86, IL17RB, DHFR2, PTTG1, BMP4, CX3CR1, ZNF716, CDH11, ADD2, LIMS2,
SGO2, RUNX3, IL33, PMCH, PLPP3, HSPB8, DUSP4, CKAP2L, MCAM, FABP3, KLK10, DLL4, P2RY6, P2RY13, MUC21, IQGAP2, GALR1, RGS4, ID1, DSP, IL1A, H2AX, CSF3, CORO2B, DIAPH3,
PMCHL2, ALDH1A3, PSG1, DCBLD2, KRT81, BEX2, NCCRP1, CHAC1, FN1, MS4A2, PPP1R3C, CD3D, CLCA4, TK1, LOXL1, TFPI2, CDCA5, SESN3, TMPRSS11B, CCL3L1, SMYD3, FLI1, NCAM2, LCP2, POSTN,
CIP2A, ACP7, PLCXD1, KANK3, MOXD1, PGM2L1, GALNT5, IGSF10, SLC7A5, PLA2G7, MEGF10, NDRG2, MMP19, BAMBI, DNMT1
